Organism: Danio rerio
Source: Gene Ontology annotations
Aspect: biological process
Evidence codes: IBA biological aspect of ancestor; IDA direct assay; IMP mutant phenotype; ISS sequence or structural similarity

Genes annotated directly (4):
- mlc1 (modulator of VRAC current 1): acts upstream of or within, IMP PMID:24824219
- mrap (melanocortin 2 receptor accessory protein): acts upstream of or within, IDA PMID:20138960
- mrap2a (melanocortin 2 receptor accessory protein 2a): acts upstream of or within, IDA PMID:20138960
- unc50 (unc-50 homolog (C. elegans)): involved in, ISS

Genes annotated directly: involved in, IBA (4):
- gga1 (golgi associated, gamma adaptin ear containing, ARF binding protein 1)
- gga3b (golgi associated, gamma adaptin ear containing, ARF binding protein 3b)
- si:ch73-278m9.1 (si:ch73-278m9.1)
- ric3a (RIC3 acetylcholine receptor chaperone a)

GO term: protein localization to cell surface
A process in which a protein is transported to, or maintained in, a location within the external part of the cell wall and/or plasma membrane.
Identifier: GO:0034394
Synonyms: protein localisation at cell surface; protein localization at cell surface
Parent terms: is a intracellular protein localization
